# BTN3A3 (butyrophilin subfamily 3 member A3)

Organism: Homo sapiens
Source: TFLink, small-scale evidence

Targets (9):
- HPSE2 (heparanase 2 (inactive)): inferred by curator [TRRUST]; PMID 29087512, 17312387
- MADCAM1 (mucosal vascular addressin cell adhesion molecule 1): inferred by curator [TRRUST]; PMID 29087512, 17312387
- RRAS2 (RAS related 2): inferred by curator [TRRUST]; PMID 29087512, 17312387
- IRAG1 (inositol 1,4,5-triphosphate receptor associated 1): inferred by curator [TRRUST]; PMID 29087512, 17312387
- NFKB1 (nuclear factor kappa B subunit 1): inferred by curator [TRRUST]; PMID 29087512, 17312387
- ABL2 (ABL proto-oncogene 2, non-receptor tyrosine kinase): inferred by curator [TRRUST]; PMID 29087512, 17312387
- ATM (ATM serine/threonine kinase): inferred by curator [TRRUST]; PMID 29087512, 17312387
- SSPN (sarcospan): inferred by curator [TRRUST]; PMID 29087512, 17312387
- EPHB2 (EPH receptor B2): inferred by curator [TRRUST]; PMID 29087512, 17312387
